Organism: Homo sapiens
Source: Harmonizome dataset GAD Gene-Disease Associations
Set type: disease
Association: gene-disease associations curated from genetic association studies
Measurement: genetic association by data aggregation from genome-wide association and other genetic association studies

Genes (108):
ABTB3, ADAMTS14, AGBL4, AKAP13, ALAD, ANG, APOE, ARSG, ATXN1, B4GALT6, BCAS1, C7orf57, C9orf72, CD1E, CDC42, CDC5L, CHAMP1, CNTN4, CSNK1G3, CUBN, CYP1A1, CYP1A2, DISC1, DLGAP1, DMD,
DPP6, EFEMP1, ELF5, EPO, FGGY, FHDC1, FMN2, FUS, GNAL, GRIK2, GRIN2A, GRIN2B, GUCD1, HFE, HS3ST3A1, HUS1, IFNK, IL1RAPL2, INTS4, ITPR2, KCNIP4, KCNMA1, KIAA0586, KIFAP3, LAMA2,
LIPC, MECOM, MMP9, MOB3B, MORN2, MPZL1, MYLIP, NCAM2, NKRF, NT5C1A, OTOA, PDE10A, PDE4B, PEX11A, PKHD1, POF1B, PON1, PON2, PON3, PSEN1, RASGRF1, RBFOX1, RBMS1, RBMS2, RD3,
RNF14, RNF144A, RUFY1, SCN7A, SELL, SEMA6A, SHB, SHROOM3, SIPA1L2, SLC39A11, SLCO4A1, SMN1, SMN2, SOD1, SPTB, SRGAP2, SSPOP, STAG2, SUN3, SUSD1, TAFA5, TARDBP, TCEA1, TIAM1, TNF,
UNC13A, VAPB, VCP, VDR, WDR93, ZFP64, ZNF385B, ZNF746

Gene set: amyotrophic lateral sclerosis
A motor neuron disease that is characterized by muscle spasticity, rapidly progressive weakness due to muscle atrophy, difficulty in speaking, swallowing, and breathing. (Human Disease Ontology, DOID_332)
